Organism: Homo sapiens
Source: TFLink, small-scale evidence

Targets (1):
- SMAD4 (SMAD family member 4): inferred by curator [ORegAnno]; PMID 21421563, 26578589

Transcription factor: DMTF1 (cyclin D binding myb like transcription factor 1)
